Organism: Homo sapiens
Source: Harmonizome dataset GO Biological Process Annotations
Set type: biological process
Association: gene-biological process associations from curated gene annotations
Measurement: association by literature curation

Genes (38):
ADAR, CACTIN, CDC37, FADD, HSP90AB1, IFNA10, IFNA14, IFNA16, IFNA17, IFNA2, IFNA21, IFNA4, IFNA5, IFNA6, IFNA7, IFNA8, IFNAR1, IFNAR2, IFNB1, IRF3, IRF7, JAK1, LSM14A, MAVS, MUL1,
NLRC5, PTPN1, PTPN11, PTPN2, PTPN6, SOCS1, SOCS3, STAT1, STAT2, TYK2, USP18, WNT5A, ZBP1

Gene list: regulation of type i interferon-mediated signaling pathway
Any process that modulates the rate, frequency or extent of a type I interferon-mediated signaling pathway. A type I interferon-mediated signaling pathway is the series of molecular events generated as a consequence of a type I interferon binding to a cell surface receptor. (Gene Ontology, GO_0060338)
Link: http://amigo.geneontology.org/amigo/term/GO:0060338
